Gene set: 16778221-Table1
Species: Homo sapiens
Database: Enrichr library GeneSigDB
Study: PMID:16778221
Set type: gene signatures transcribed from tables of published papers
Resource: https://pubmed.ncbi.nlm.nih.gov/22110038/

Genes (19):
ALDOC, AQP5, CP, CP4B1_RAT, CSN1S2AP, CSN2, IGFBP5, LBP, LCN2, ME1, MMP12, NR1I4, OLAH, PDE4B, PIGR, SLC3A2, TF, TGFB3, TNFRSF21
